# PMC7302877-elife-57679-supp3.xls-HuRI ZNF446 interactors-Gene Name ZNF446

Organism: Homo sapiens
Source: Enrichr library Rummagene transcription factors
Set type: gene sets mined from supplementary tables of open-access papers
Resource: https://rummagene.com/

Genes (51):
ANKRD1, CCNK, COPS2, CYSRT1, DGCR6, DGCR6L, EHMT2, EVI5, FRMD8, FRMD8P1, FRS3, INCA1, KIFC3, KRT33A, KRT35, KRT40, KRTAP1-1, KRTAP1-3, KRTAP1-4, KRTAP1-5, KRTAP3-1, LNX1, LZTS2, MAGOHB, MDFI,
PGBD1, PGBD2, PIN1, REL, SCAND1, SIVA1, SUFU, TAX1BP1, TRIM27, UBE2I, ZKSCAN3, ZKSCAN4, ZKSCAN7, ZNF18, ZNF24, ZNF263, ZNF397, ZNF483, ZNF496, ZNF852, ZSCAN12, ZSCAN18, ZSCAN21, ZSCAN22, ZSCAN29,
ZSCAN30

Study: PMC7302877
